Transcription factor: Six2 (sine oculis-related homeobox 2) (part 1 of 3)
Species: Mus musculus
Database: TFLink, small- and large-scale evidence

Targets (8925):
Adamts17, Upk3bl, Dcx, Spout1, Lrrc49, Tmem212, Myh14, Hnrnph3, Armcx5, Trabd2b, Basp1, Padi2, Vta1, Kazn, Uhrf2, Dtx3, Neu3, Fam3a, Mrps10, Zfp267, Gm10447, Malsu1, Nt5e, L3mbtl3, Tpcn1,
Gm4791, Cyp39a1, Acta2, Cog7, Pafah1b3, Gpc4, Cldn14, Bub1, Slc9a9, Tmem216, Lyplal1, Psmc3ip, Sat2, Cnnm4, Ifitm3, Chrne, Zpr1, Nup153, Cdh2, Emp2, Tmub1, Pex6, Itih2, Zscan21, Pgm5,
Atpaf2, Ncor2, Smyd4, Xylb, Tln2, Ctu1, Dnajc1, Dennd2d, Sh3bp5l, Mroh7, Aox4, Ivl, Rps2, Myoz1, Gatd3a, Dram2, Ift22, Ssrp1, Ralgapb, Pigs, Get3, Slc25a21, Trp53bp1, Rad51c, Itgal,
Chp1, Trim2, Echdc1, St8sia3, Mylip, Snrpa1, Nppb, Morf4l2, Pard3b, Nefm, Rspo2, Tcf25, Gpx1, Lnpep, Pou3f1, Atp5pd, Dag1, Psmb6, Dimt1, Nus1, Lyrm7, Tbl1xr1, Tdrd3, Tcte2, H2bc21,
Eef1a1, Tnfrsf21, Odad3, Ppp1r15b, Gm20458, Padi3, Ide, Tsen54, Tfpi2, Msrb2, Erc1, Pgap2, Yap1, Tmbim6, Pwwp2b, Irak4, Hspe1, Prkag2, Cbr2, Aamdc, C87977, Adamtsl3, Abi2, Rbbp9, Gm5468,
Xrcc1, Kcnc1, Caprin1, 1810024B03Rik, Cnot6, Leprotl1, Defb28, Rpusd4, Glod4, Zfyve21, Syt1, H1f1, Socs2, Mettl1, Smarcal1, Hexa, Hdac11, Lamtor3, Ldhb, Ttc27, Rpp25, Ambra1, Rcan2, Sparc, Cdk9,
Uhrf1, Eif4a2, Xaf1, Scamp3, Pogk, Ackr4, Snx25, Tm4sf5, Ikbkg, Mettl26, Prdx6, Mia2, Reep3, Sh3bgrl2, Ttc8, Crocc, Col19a1, Ldlrad4, Thoc6, Rccd1, Zfp11, Rprd1b, Smarca4, Pex5l, Lhfpl1,
Map7d1, Ltbp2, Fam43a, Ankrd33b, Dnali1, Ripor1, Spata13, Trim24, Spp2, Tnni3, Rab3ip, Aurka, Dlc1, Nceh1, Fam149a, Lhx1, Myef2, Dok5, Gab2, Pag1, Sh3d19, Vamp3, Commd6, Taf1c, Cwc25,
Ldlr, Calb1, Osbpl7, Glmn, Vps8, Cyb561d1, Tspan6, Esr2, Rps3, Mocs2, Ralgps2, Zfp568, Rnf11, Ing3, Mroh8, Gmfg, Cysltr1, Slc25a30, Fbln7, Sarm1, Ap1ar, AI987944, Minpp1, Nbl1, Tppp3,
Cbr3, Acvr1, Eef1g, Slc39a1, Xpo5, Gpr39, Plpp5, Prpf40a, Prss32, Dner, Ticam1, F830016B08Rik, Elovl6, Scp2, Kcnip3, Sys1, Kdelr1, Otub1, Sestd1, Ndor1, Slc31a2, Kbtbd11, Eaf1, Olfml1, Mix23,
Tmod1, Ppm1l, Sema3a, Nudt21, Ube3a, Pou3f3, Tmc6, Tpr, Cfap52, Bricd5, Stard3nl, Tcea3, Vcan, Tmx4, Tfap2c, Cog5, Ilrun, Zfp82, Rasal1, Cyb561a3, Lypla1, Arhgap1, Slc4a3, Scamp2, Sp2,
Tph1, Tagln2, Ssu72, Cib1, Hdac10, Prrc2a, Mxi1, Wdsub1, Dna2, Lpar1, Pink1, Pkig, Prkab2, Tbx3, Ddx17, Cmtm3, Cep85, Atp6v1c2, Hspa9, Gm16253, Bmal1, Cox5b-ps, Tmem170b, Ccdc162, Kansl3,
Ces1d, Lrrc58, Tmem33, Dld, Ncbp2, Zdhhc7, Rab5if, Dok6, Tmem266, Pfdn4, Nsa2, Pate2, Cry2, Cbln3, Ndufs3, Psmd2, Tti1, Mdh1b, Sdr9c7, Daglb, Atp11a, Dctn2, Srebf1, Senp8, Drc12,
Gm28047, Otol1, Syt14, Cby1, Pld5, Ppm1k, Tbc1d7, Rai1, Cox7a2, Kcnj11, Cyp4f40, Mrrf, Oip5, Mcm10, Rnf185, Bcs1l, Dpp8, Evpl, Cdh11, Ccdc62, Coil, Rorc, Mpp3, Eif4g3, Lztr1,
Coq6, Tmem222, Stk10, Mical1, Itgb1bp1, Hbp1, Elavl2, Coxfa4, Tprn, Nmbr, Slc25a24, Ppp2r5a, Dnajc2, Tsc1, Dmac1, D130043K22Rik, Rpl10a, Zc3h3, Sobp, Rpap2, Hpcal4, Kcnh1, Spats2, Lats2, Scai,
Polr1c, Cdc50a, Nlk, Ctif, Blcap, Prss36, Zfp354a, Pxdc1, Ciao2a, Rnd3, Gpr153, S100pbp, Blnk, Kif20a, Tmem87b, Tspan12, Myo9a, Grpel1, Tmprss5, Pald1, Rnf5, Ppp2r3d, Phlda1, Pdap1, Efr3a,
Fnip1, Nr2c1, Mterf2, Zdhhc4, Mcur1, Srl, Frmd4a, Asb8, Osbpl6, Hsd17b7, Rai14, Fbxo4, Bri3bp, Gtf2a1, Lgi4, Xkr8, Aebp1, Eci1, Ccdc30, Dph2, Il6st, Ap2m1, Ttpal, Odc1, Snrpc,
Eci2, Dffa, Fam240b, Pcmtd1, Gatad2a, Lekr1, Ccdc61, Tril, Prkag3, Nr5a2, Ywhag, Wdr45, Gria3, Sertad4, Mul1, Calcoco1, Ccdc160, Chac2, Mrpl22, Pigl, Pdp1, Sema5b, Mc5r, Sun2, Adgrb2,
Ccn2, Pkn1, Man2b2, Zbtb38, Hmgcr, Cdin1, Prss12, Vac14, Fntb, Mia3, Med13, Klhl5, Gpr146, Asph, Baz1b, Cic, Cdc42ep3, Tsc22d3, Lrp10, Zfp91, Tsnaxip1, Col23a1, Col4a3, Dcaf10, Nox4,
Ier2, Dock2, Sertad1, Neb, Shld1, Cyb5r4, Dkk2, Zbtb3, Ndufv3, Vkorc1l1, Rpl7l1, Eftud2, Hexd, Bysl, Calm2, Tm9sf1, Nvl, Miga1, Smpd2, Pou2f1, Mx1, Cald1, Erh, Ptgs1, Srrm2,
Dixdc1, Hint3, Eif4e3, Enpp1, Tanc1, Tmem106b, Smap1, Gapvd1, Hsp90b1, Gng2, Ntmt1, Gba1, Nckipsd, Rbm25, Cacna1a, Sfi1, Thoc2, Cenpv, Rbms1, Flywch1, Sgsm2, Kantr, Nfxl1, Gdi1, Cenpb,
Rhobtb1, Meis1, Slc68a2, Prr3, Zpbp, Mak16, Cadps2, Psme1, Hif1an, Pnma1, Nol4l, Stac2, Rdh10, Dpcd, Rad54l2, Gpkow, Rest, Slco2a1, Gcnt1, Saxo2, Hdhd3, Scnm1, Mdfic, Znrf3, Kcp,
Zgrf1, Fus, Tdrd9, Togaram1, Gorab, Rtel1, Tatdn2, Mns1, Triap1, Flt1, Rassf1, Crct1, Dmac2, Ppp1r16b, Rpf2, Cep170, Kdm1a, Ufl1, Lpar2, Bptf, Fbxo40, Zkscan5, Kcnip1, Brpf1, Slc31a1,
Ran, Mxd3, Ccdc59, Dmrt2, Zfp27, Pik3r1, Gm20518, Apoe, Wipi1, Mfhas1, Adat1, Plekhb1, Akap17b, Hps5, Tent4b, Lpcat4, Nop2, Il17d, Mettl25b, Erg, Clec2d, Rnps1, Snrnp25, Alkbh1, Nfkb2,
Rcn1, Zfp397, Faap100, Ttpa, Mtx2, Satb1, Nobox, Ece1, Nedd4, Mus81, Znrd2, Trip10, Fam120a, Ndufb3, Gapdh, Glt8d2, Crhr2, Tm9sf2, Itprid2, Polrmt, Nfatc2ip, Xpnpep1, Dzip3, Myo1e, Cept1,
Ppp1r9a, Rnf157, Vangl2, Kntc1, Samd11, Abcg5, Npcd, Cenpk, Mospd1, Slc60a2a, Nsun7, Depdc1b, Sertm1, Runx2, Luc7l3, Ttc29, Asic4, Lrrc18, Zfp146, Smim7, Septin7, Hacd4, Dnaaf11, Surf4, Elmo1,
Arhgap8, Nedd9, Ankmy2, Rarres2, Sspo, Tut1, Tpd52, Psmc2, Alpk1, Brd9, Cdc42se2, Actn3, Asb10, Tmed7, C1qtnf6, Ubiad1, Ndrg4, Nfic, Rbm45, Pam, Anp32a, Icam5, Blvrb, Spata18, Adck1,
Cnot1, Elovl1, Rps8, Cnpy2, Enpep, Homez, Sec11a, Abca1, Ptprf, Fbxo22, Gdnf, Spef1, Cacfd1, Mif4gd, Ddx21, Hspb8, Mettl17, Tspan9, Zfp316, Cdk7, Dhx29, Tmem50b, Msl3, Lrp2bp, Gm2042,
Nat9, Cdk19, Garin5a, Unc93b1, Wdr43, Robo3, Pole2, Igdcc3, Sucla2, Ins1, Pcnx3, Ptov1, Zscan25, Dus2, Ralgapa1, Pafah1b1, Slc2a13, Gspt1, Lhpp, Inppl1, Hfm1, Rusc2, Ddx46, Zfp105, Cox5a,
Fxyd5, Pde6c, Lrrc59, Ost4, Aldh4a1, Shb, Rpl19, Ddx47, Apbb2, Lrrc15, Mphosph10, Crem, Tnfsfm13, Dgki, Fundc2b, Dlg4, Abhd14b, Rcsd1, Mfap4, Acads, Tmem135, Hes6, Gemin7, Ndufv1, Ftsj1,
Dusp10, Rab12, Usp15, Yipf4, Dph3, Msrb1, Ctc1, Thap11, Gpr107, Zfp64, Mllt6, U2af1l4, Cybc1, H2bc4, Ankrd37, Clcn2, Ptprr, Exog, Ptchd4, St7, Serpinf1, Ccz1, Tm4sf1, Ppt2, Foxj1,
Fbxo38, Ccdc120, Letm1, Slc16a11, 4921504E06Rik, Ly6g6d, Inpp5b, Cadm1, Tmtc1, Oser1, Mtrr, Ube2k, Prorsd1, Fetub, Reln, Aldh7a1, Zfp84, Klhdc4, Eef2, Fam111a, Agap1, Acoxl, Sepsecs, Fam78a, Zbtb22,
Rufy3, Tspan5, Ssr1, Rpl41, Cttn, Mrpl12, Ankrd13c, Nme5, Dhx57, Klhl23, Trip11, Fbxo9, Os9, Spopl, Ubl3, Cacnb1, Colgalt1, Bahd1, Etfbkmt, Pus7l, Tmod4, Ddx31, Med20, Oas1a, Lrriq3,
Lbr, Nopchap1, Nudt16, Sos1, Flt3, Cdk1, Gm20449, Ttc5, Erlin1, Zmym5, Klhdc10, Lrrc14, Dab1, Clrn1, Mien1, Hip1, Schip1, Tubgcp3, Meox2, Fdx1, Ivd, Rps6kb1, Vipas39, Antkmt, Hoxb8,
Med30, Nkx6-1, Krtap10-34, Pip5k1a, Rps15a, Trav19, Slc23a4, Eif3e, Ca13, Oaz2, Mtfr2, Enox2, Arid4a, Zmynd8, Camk1g, Zfp384, Polr1a, Mex3a, Eloa, Gprasp1, Rfx7, Scamp5, Slc25a35, Eif3j1, Zfp512b,
Ano7, Gnptg, Fam53c, Dsel, Slc26a6, Wdr73, Gabarapl1, Rplp0, Nab1, Mrpl14, Gm49948, Mogs, Plppr4, Wdr36, Crtc1, Spin1, Rps4x, Iftap, Carmil1, Zng1, Melk, Wdr38, Pla2g2c, Lin37, Spata2,
Frat2, Paxip1, Adam17, Gaa, Zfp839, Rpp21, Klrg2, Msl2, Syt7, Pawr, Slc43a2, Zc3h18, Bclaf3, Stau1, Rnf6, Gng4, Coa6, C3, Zfp942, Mfap1a, Col4a1, Mtpap, Snap47, Mlh1, Trappc6b,
Gm5148, Asl, Bmp7, Prdx2, H4c1, Fry, Slc41a2, Tbc1d14, Ndst2, Zyg11b, Ddi2, Il1r2, Zfp865, Utp14a, Tyw1, Cdk13, Ucp2, Ldaf1, Krt39, Snrpg, Nars1, Fmnl3, Dnah17, Npl, Ankrd28,
Timm17a, Gad2, Pdik1l, Large1, Tfip11, Trnp1, Axin1, Anks1b, Wnk4, Copz1, Grep1, Chodl, Ufsp2, Fbxw2, Nr4a2, Ociad1, Shc1, Zfand6, Anapc11, Crhr1, Stbd1, Rad50, Nmi, Septin10, Map1lc3a,
Cand2, Amot, Rnf31, Nmnat3, Tmem230, Cc2d1b, Serinc2, Glrx2, Rab7, G3bp1, Angel1, Cdpf1, Dhx32, Camkk2, Atp6v1e1, Mau2, Naf1, Tmc8, Oma1, Lox, Hykk, Tfe3, Pde1c, Notch4, Gm7276,
Vps4a, Cep170b, Skap1, Sox21, Bmper, Spmap2l, Myg1, Atp2a2, Exosc9, Ocm, Oplah, Mlf1, Nrep, Tpx2, Insig2, Zmym2, Clec7a, Vcam1, Fgf22, Ppp1r3a, Mettl3, Bean1, Frmd4b, Acly, Ogfod1,
Tnfaip1, Fbxl14, Creb3l3, Nupr2, Ago1, Nr1i2, Ppil1, Gm43720, Pip4k2b, Ganc, Spaca6, Adgrb3, Eed, Snx13, Haghl, Bcat1, Syn2, Ammecr1, Elf2, Gpc6, Spry1, Ckmt2, Bcl11b, Dnmt3b, Unc13a,
Map3k1, Nrtn, Chek2, Eif4e2, Platr25, Erlec1, Rps23rg1, Cops7a, Agpat4, Sdha, Pgam1, Glt6d2, Anpep, Ikzf4, Gm43552, Uba5, Mrpl3, Kat8, Noc4l, A3galt2, Chrna3, Dnph1, Acvr1b, Dkc1, Zfpl1,
Usp34, Trim46, Tigd4, H3c2, Gm9903, Nipsnap2, Zfp846, Chrna6, Nisch, Inpp4a, Cap1, Suds3, Slc6a20a, Adck2, Itprip, Rnf43, Ift70b, Lcorl, Slc33a1, Timm9, Rrp36, Naglu, Kcnip2, Sart1, Ica1l,
Fhit, Srp68, Shisa6, Il17rc, Stac3, Actr3, Gnpda2, Tacr1, Slc30a7, Nmt2, Mmadhc, Rps17, Ckmt1, Pcx, Tex52, Jade1, Tmx3, Bloc1s5, Zfp708, Sac3d1, Pithd1, Rln1, Ralgps1, Kctd2, Gpx4,
Sntb2, Csnk1g2, Odad1, Sema4b, Gca, Blm, Lrrc24, Impdh2, Abcd1, Mageb3, Hoxa4, Trabd, Wdr25, Cfap299, Fam171a1, Usp30, Pigh, Dhtkd1, Dync1i2, Phactr1, Zfp367, Zfp937, Ppp4r2, Otulinl, Nsun4,
Ccdc50, Kdm5c, Zcchc10, Ctu2, Ccdc57, Nasp, Zyg11a, Trp53bp2, Tbrg4, Bub3, Erfe, Etv1, Piezo1, Hnrnpab, Epb41l1, Cemip2, Uqcrc2, Synm, Mlycd, Gm10234, Terf2, Nrxn1, Zfp560, Spmap2, Spred3,
Pfkm, Xxylt1, Ist1, Zfp111, Wfdc3, Srsf9, Ube2ql1, Esyt1, Dnajc5, Rasa1, Zfp184, Trim17, Plk3, Urgcp, Micu2, Btbd16, Zkscan14, Gatad2b, Mybpc1, Slc37a3, Ergic1, Sncb, Ptpn7, Wnt9a, Gga1,
Nras, Scn3b, Wee1, Alkbh5, Fhip1b, Hdac4, Kbtbd8, Gcat, Pigm, Ly96, Ufm1, Suclg1, Nolc1, Ctbp2, Fah, Dgat2, Tapt1, Ep300, Gm11733, Zfp263, Clmn, Tomm20, Lamb2, Spata6l, Rbmx,
Atp4a, Limk2, Ggt7, Sv2b, Ifnar2, Fbxo6, Slc25a29, Ppp3ca, Prex1, Tnfaip3, Wdr41, Rnf224, Zfp273, Zfp423, Cep131, Smim19, Dctn6, Mical2, Mab21l3, Supt16, Slc45a4, Wdr5b, Zfp12, Slc6a12, Zfp975,
Rxylt1, Tprkb, Paxbp1, Ube2q2, Lypd9, Sec61a2, Was, Vwf, Gm5141, Endov, Prdm5, Lag3, Arl6ip5, Ap5s1, Dync2h1, Grik5, Adam2, Noazfp, Slc3a2, C1qtnf1, Taf1, Kctd5, Tsr1, Sbk1, Txndc16,
Elavl4, Timm10, Fut9, Mmp11, Tmem179b, Gpd2, Zcchc14, Atp5f1d, Caprin2, Pias2, Ntrk2, Ss18, Asphd2, Arrb2, Uggt2, Lin9, Cyp2j11, Pi4k2a, Prxl2b, Rpl35a, H2ac13, Kcnj12, Mctp1, Rbm26, Nav3,
Sil1, Ass1, Decr2, Card19, Pgrmc2, Adamts3, Trim68, Anapc13, Zfp512, Shox2, Ppp1r14b, Rbm18, Ctsc, Cnpy3, Slfn9, Hdac5, Rab8b, Ndufs7, Gatd1, Palld, Prkar1a, Pcyt1a, Rps6ka3, Mbd3, N4bp2l2,
Zfp563, Gtf2h5, Nckap5, Tm7sf3, Me2, Lxn, Tmprss3, Baiap2l1, Tceal8, Esr1, Gpr19, Prkcq, Irgm1, Fuz, Adk, Chchd2, Tmem256, Prodh2, Pdlim2, Pde10a, Pmepa1, Pacsin3, Aloxe3, Wdr82, Ubqln2,
Galm, Pars2, Chek1, Rarres1, Smn1, Dusp18, Ropn1l, Cd24a, Kctd18, Plk2, Nipa2, Eml2, Pbld1, Ier5, Nol9, Fam234b, Irf2bp1, Nek2, Ash1l, Mex3b, Necab2, Rarg, Mrtfa, Cyp2u1, Hes1,
Pstpip1, Myl6b, Rassf6, Map1a, Gnai2, Ppp1r12c, Sdc2, Prkce, Ctnnbl1, Sik3, St8sia6, Sfpq, Cc2d2a, Rsph3a, Yipf1, Rpl4, Eif2ak1, Hoxc9, Prkch, Cfap69, Foxo3, Zswim3, Rwdd3, Smad5, Anks1,
Agtpbp1, Armc9, Aga, Ndufaf1, Wdr12, Gm10428, Wfdc5, Proser1, Cdyl2, Ddx54, Hecw2, Zmat2, Espn, Atp5mf, Dctn5, Tfeb, Vegfb, Man1b1, Cyp46a1, Myof, Tmem126b, Polr3c, Plekhg3, Cpeb2, Limch1,
Afg1l, Abca8b, Scfd1, Nampt, Rcc1l, Spdya, Abcc9, Pemt, Vav2, Sez6, Dipk1a, Elf3, Adamtsl2, Tox3, Ankrd2, Anks6, Nip7, Vim, Dusp16, Fam133b, Hs1bp3, Mrps18a, Pgp, Ypel5, Vps26a,
Cacna2d3, Dbt, Rit1, Ciao1, Nt5dc1, Cyc1, Hectd3, Washc2, Robo2, Agrp, Fscn1, Pbx2, Rmp64, Cimip2c, Fanci, Bag4, Rab21, Vtcn1, Nek5, Rbm48, Zfp119b, Ccdc85c, Atp5mc3, Vgf, Slc37a4,
Zeb2, Trim44, Donson, Fancd2, Plekhg1, Chrna4, Plekhh2, Lmo7, Tsnax, Lrp2, Cd177, Pepd, Cnot7, Pcdhb1, Siah1a, Acin1, Fryl, Acp2, Tmem35b, Fgf13, Sufu, Ube2b, Psma1, Emd, Rad51ap1,
Uqcrb, Filip1, St8sia1, Nim1k, Flvcr2, Cul1, Taf11, Pde4c, Cxxc4, Rc3h2, Rheb, Srpk2, Fbxw8, Ppp5c, Lrwd1, Cop1, Cfap119, Slc26a3, Ubp1, Dpy19l3, Mgmt, Agbl3, Kdm5b, Mef2c, Wnt16,
Erich2, Tlcd5, Pds5b, Opn3, Slc61a1, Rap2a, Gemin4, Gsx1, Prr29, Rpl21, Slc16a1, Dlk1, Lamp5, Mafa, Parp9, Aldoc, Rnf40, Shbg, Smim26, Rab3c, Slc2a8, Mrps27, Rgs8, Vti1b, Zdhhc16,
Spink10, Wdfy3, Ccdc138, Kif19a, Fam50b, Heca, Dph6, Npc1, Dnhd1, Rcc2, Slk, Cacng2, Mvb12a, Derl3, Slitrk6, Asic3, Npb, Dcaf8, Eif2s2, Pfn4, Nup88, Phtf1, Entrep1, Tcim, Get1,
Hap1, Aldoa, Dpf1, Rnf14, Angpt4, Stk38l, Arl16, Ribc1, Il4, Psen2, Spata3, Aipl1, Dnttip2, Asah1, Psmd1, Lysmd1, Gmppa, Ptrhd1, Spsb4, Gpatch1, Ano10, Cfap410, Fbxw9, Lmnb1, Ttc22,
Cspp1, Tmub2, Snx22, Il12rb2, Pygo2, Rpl35, Tlnrd1, Crnkl1, Fkbp15, Stxbp2, E2f2, Usp1, Vwa5a, Tnni1, Mpst, Adcy8, Eif3f, Asgr1, Zfp217, Rbm17, Taldo1, Spag11, Nabp2, Cyp7b1, Mdk,
Adora2a, Atp6v0b, Chaf1b, Jkamp, Gpx8, Tmprss7, Ints9, Dcakd, Naa60, Chchd1, Ppp1r36dn, Wsb2, Golga5, Mettl28, Med1, Gtf3c4, 2310033P09Rik, Plekhj1, Ccdc167, Utp15, Spata1, Ascc2, Aldh3a2, Gm10392, Nek10,
Dynlrb2, Gpbp1l1, Srgap2, Fat2, Iah1, Soat1, Yars1, Poc1b, Slc2a3, Tbck, Ilf3, Mei4, Crygf, Pde7b, Prps1, Maip1, Dydc1, Megf10, Pbx4, Mvd, Hspd1, Cstad, Ube3c, Atg4b, Laptm4a,
Kdm8, Ift57, Bckdhb, Abcb7, Ino80, Asnsd1, Rpl10, Slc9a1, Ighv13-2, Tgif1, Tulp4, Spag9, Arid5a, Kcna6, Dbil5, A130057D12Rik, Tbc1d12, Mc2r, Mast4, Dnai3, Rnf32, Astl, Tafa1, Trim28, Tg,
Zfp169, Ern1, Armh4, Apip, Polr2a, Taf13, Slc7a4, Sf3a2, Tsc2, Mical3, Casp2, Pdgfc, Adamts14, Shisa5, Dbr1, Cyth1, Xrcc2, Zwint, Cnot12, Entrep2, Ttll7, Prdm2, Eml1, Srcap, Pak2,
Rufy2, Aldh3b1, Gtpbp2, Fhad1, Mtfmt, Sqor, Psip1, Mkrn3, Ninj1, Romo1, Kcnq3, Ripor3, Kctd15, Myl9, Hlcs, Adcy1, Snx6, Tmem140, Epha7, Sirt4, Ddrgk1, Cdc42se1, Exoc3, Nup188, Ankzf1,
Rab5a, Atp6v0a1, Gm266, Tmem68, Prdm11, Kdm3b, Tmem144, Slc66a2, Siglecg, Rai2, Anxa6, Nrbp1, Chn1, Cenpw, Ipmk, Ulk3, Loxl1, Ndufa9, Tmem120b, Aprt, Lonp1, Eri2, Lrrc8d, Rnf114, Pknox1,
Smim20, Kcnmb2, Vasp, F8, Tlr3, Wasf2, Dennd1b, Rabgap1l, Nup133, Zfp697, Rgs11, Cnr1, Emc7, Trp53rka, Mtx1, Lrrc28, Fam167a, Timm17b, Snrnp200, Gm10959, Klhl20, Snrpd1, Clca3a2, Oprm1, Actr1b,
Gdpd5, Zfp619, Dbp, Psmf1, Tmc5, Efs, Snapc3, Chtop, Farsb, Wdhd1, Trmt5, Ppp1r35, Itgb5, Shisa8, 6430548M08Rik, Rxrg, Plcb4, Gm28557, Snap91, Mark2, Map3k5, Psmb2, Kxd1, Smim13, Kif12,
Ubxn10, Ptcd3, Ank2, Ndrg3, Zfp948, Riok2, Klhl10, Cobll1, Slc26a7, Klhl12, Arfgef1, Ube2i, Brd10, Ccdc150, Mcee, Nup205, Stk11, Dnai2, Phospho1, Cfap46, Stk40, Bdh2, Nphp1, Mgat3, Smg7,
Bcl11a, Bloc1s4, Ubqln1, Kdm3a, Rev3l, Mis18bp1, Il1rl2, Pgap3, Fbxo33, Tmem53, 4931422A03Rik, Plaat1, Rgs16, Csrp2, Parp3, Foxp1, Gde1, Prkra, Nppc, Plcl1, Rhob, Lgals3bp, Fank1, Kcnb1, Scrt2,
Rab11fip3, Lins1, Cckar, Cops7b, Gadd45g, Hsdl2, Slc1a6, Cluh, Tasor2, Ccdc40, Smg1, Nedd8, Rph3a, Smim33, Mknk1, Dnajb11, Dnaaf6, Asns, Fyco1, Mnat1, Tinf2, Mfap1b, Sgf29, Trappc2, Slx9,
Dipk1c, Slc35a4, Ppip5k1, Zeb1, Tmem214, Cdk20, Cog4, Tmem161b, Frg2f1, Snap29, Tars2, Tnfsf12, Slc12a8, Zfp324, Kctd21, Cx3cl1, Rnaseh1, Isca1, Hjurp, Brms1l, Zfp867, Rcbtb1, Uchl5, Gstm4, Sar1b,
Rapgef4, Ikbke, Rsph3b, Cage1, Tcaim, Arsk, Rps7, Mob4, Edc3, Vcpip1, Ppp1ca, Mnd1, Dpm2, Gpn3, Nkain1, Pgs1, Dynlt1, Slc1a4, Slc6a7, Ascc3, Uchl1, Zzef1, Dnmt3a, Hectd2, Ola1,
Irf2, Gucy1a2, Palmd, Adgrl3, AU041133, Ndufs5, Heatr5a, Mtf2, Prrc1, Tmem63b, Timp3, Diaph1, Ndufa6, Gsk3a, Zfp946, Lpin1, Ube2l6, Sdk1, Mrm3, Aldh3a1, Sun1, Wdr44, Aktip, Asap1, Cyp11a1,
Ano2, Creld1, Galnt3, Ikbkb, Higd2a, Ate1, Dpep1, Senp3, Bms1, Ndel1, Unk, Amt, Prmt7, B4galt3, Saxo6, Fbxo24, Zfp961, Zc3h10, Gnas, Mtmr9, Fastkd3, Mtr, Dot1l, Esf1, Mapkapk3,
Kcnip4, Zfp442, Gmip, Pik3cb, Cdkn2d, Cfap161, Tmem160, Dpm1, Trap1, Polr2h, Gemin2, Smurf2, Esco2, Hs6st1, Inava, Ifi35, Ndufa3, Zbtb10, Nhlh2, Ppp1cc, Fosl2, H2-Eb1, Rab3gap2, Nol6, Bag6,
Hps1, Klc2, Adpgk, 3300002I08Rik, C1qtnf7, Tmco1, Gins4, Dysf, Fbxl20, Efnb1, Fndc7, Eva1c, Rsl1, Nrdc, Plekha3, Kcnj16, Calu, Irgm2, Cbx2, Gm9776, Mecr, Mnt, Marchf10, Necap1, Rgs22,
Upk1a, Ngf, Rpp25l, Heyl, Rps12, Jak3, Naprt, App, Dnajb5, Prrc2b, Bak1, Trak2, Chmp2b, Ephb2, Cntnap5b, Cnksr3, Myd88, Snrnp27, Smpd5, Ggt5, Klhl34, Appl2, Kif13a, Cep95, Sptbn1,
Ephb3, Hs2st1, Aatf, St6galnac6, Nxpe2, Btbd2, Pdzd4, Cep295, Itpa, Zfp229, Col11a2, Eif1ad, Fimp1, Chd3, Trappc5, Wdr59, Ccndbp1, Ffar4, Vmo1, Mboat1, B3gnt4, Lrrc52, Spata24, Sstr3, Pnkd,
Mcts2, Gkn3, Or12j5, Phf13, Mrps31, Ccdc86, Yjefn3, Cfi, Cdk16, Cfap20, Sirt2, Sipa1l2, Olfml3, Zfp866, Zfp160, Slc43a1, Bcl7b, Helq, Kif11, Smox, Dusp23, Glb1l, Odr4, Atp13a4, Zfp185,
Slc25a40, Ppic, Hoxc6, Tm4sf4, Sf3a3, Kif1a, Sumf1, Cfap100, Zswim8, Bnipl, Mroh1, Slc4a11, Lcn11, Sowahb, Mtcl2, Epha4, Kif2c, Fscn2, Slc10a3, Blvra, Cgn, Ddx55, Gm14410, Idua, Kdm4b,
Slpi, Hprt1, Sltm, Lingo1, Ilk, Ntn3, Jun, Msl3l2, Dhx40, Atp1a2, Ccnjl, Zfp286, Fbxo31, Pfn2, Tbkbp1, Per2, Gm26938, Ca3, Cog1, 4933407L21Rik, Col15a1, Dtna, Rtl6, Brdt, Mb21d2,
Crybg2, Snx1, Pola1, Rad54b, Homer1, Fam187b, Sh3bgrl, Smarcd2, Chka, Bach2, Ralgds, Calcb, Pura, Cyb5r2, Mlx, Rnf182, Pak5, Kansl2, Btf3, Irak2, Col18a1, Pitpnb, Sgk2, Shroom3, Adprhl1,
Mrm1, Sphk1, Renbp, Abhd10, Scn9a, Pdia6, Tmem169, Ttll4, Sfr1, Whamm, Dipk2a, Olfml2a, Duoxa2, Ttc7, Hoxb2, Galk2, Mre11a, Dars1, Phf12, Champ1, Fyn, Ttc9c, Zfp385c, Lce6a, Cdk15,
Septin6, Asb6, Gtf2ird1, Apcdd1, Cox16, Tbc1d2, Endod1, Ccdc127, Pan2, Cry1, Or52n4, Rbm4b, Tnp2, Mob3a, Rab42, Dusp28, Fan1, Plekhg5, Tardbp, Hspa14, Pde8b, Clcn6, Rmnd5b, Hoxd10, Matr3,
Ugt1a6a, Vstm2b, Klf11, Ccno, Cox6b2, Mapk8ip2, Cox7b, Dennd3, Marchf3, F2rl1, Lrrc8b, Lrriq1, Dnal1, Agtr1b, Rab38, Frat1, Chrng, Sh3glb2, Fbxo25, Ifng, Ptprs, Rufy1, Cyp4f13, Mri1, Cep104,
Ddit3, Trib1, Bccip, Pebp1, Eif2b3, Top1, Heatr3, Aco2, Ifih1, C2cd4a, Calm1, 1700113H08Rik, Zfp787, Iqgap3, Ccdc163, Psd3, Qrsl1, Esyt2, Vwa2, Aldh1a2, Serpinb1a, Gab1, Ppargc1a, Dnah5, Tst,
Ptpra, Phf19, Kat2a, Slc38a6, Mks1, Lmo4, Uba6, Diras2, Tnpo3, Vsig8, Khk, Spred1, Pals2, Mt3, Msi2, Far2, Extl1, Afdn, Igf2r, Rbx1, Hebp2, Cyp20a1, Elp5, Nxpe3, Ppil2,
Serpinh1, Tns1, Mroh5, Osr1, Nsun2, Rab6a, Ddx49, Igsf9, Hipk1, Fzd7, Map3k8, Steap1, Bdkrb2, Hp1bp3, Smim5, Cenpe, Frs2, Tmem176a, Fez1, Parm1, Lrch3, Doc2b, Gramd1b, Mrpl52, Pdlim4,
Slc35e2, Atf1, Dpy19l4, Unc13b, Naa35, Phf23, Polr1b, Galt, Decr1, Slc30a6, Ankhd1, Pias3, Zfp637, Itfg1, Lmbrd1, Epb41l2, Ywhaz, Commd1, Tet3, Riox2, Cnn3, Adam11, Szt2, Barhl2, Iqcc,
Ddx10, Cacnb4, Pias4, Dhx38, Yju2, Nfkbil1, Tafa5, Atp7a, Kcns2, Cxxc1, Gpc2, Zfp142, Ptk2b, Polr1e, Maml2, Stoml3, Heatr6, Htr2b, Slc22a4, Selenof, Kat7, Ano5, Ogdh, Aard, Zdhhc1,
Meiosin, Mecom, Axin2, Gstm7, Kcnn2, Dvl2, Gpr180, Hacl1, Zfp609, Dhx15, Mtcl1, Ctsa, Smarcd1, Ehd2, Cldn16, Zfp709, Tsr3, Zfp574, Hscb, Trdj2, Ptpn22, Vash2, 2610008E11Rik, Smim30, Plrg1,
Syn1, Cnp, Rundc3a, Sec23a, Zfand2a, Cfap144, Cdh13, Fkbp1a, Sik2, Slc26a5, Bcap31, Atp6v0a2, Popdc2, Cep350, Tnrc6b, Ndufaf5, Kdr, Phf21b, N4bp2l1, Arid3a, Fyttd1, Kifbp, Plod3, Arhgef9, Ndufb5,
Fgf1, Rack1, Ice2, Dnaja2, Mrpl9, Zer1, Iffo1, Gcc2, Nucks1, Gdap2, Fastk, Rce1, Bin3, Clu, Tacc3, Lsamp, Nup62cl, Hsf3, Mex3d, Zfp672, Cenpl, Tpm1, Eif5b, Rab27b, Espnl,
Gzf1, Sulf1, Fat1, Plekha6, Hspb7, Zc3h13, Rap1b, Chrnb4, Fam90a1b, Zfp715, Chrd, Rasgef1a, Epg5, Slc39a14, Pdpr, Smurf1, Tcerg1l, Ntf3, Haus7, Afp, Smg8, Ikzf3, Gpbp1, Spns1, Oxa1l,
Sco2, Atp8b5, Gstcd, Hbs1l, Disp3, Npnt, Gm13889, Neurl3, Rps6ka1, Clip1, Hmgn2, Sntg1, Klhl25, Pttg1ip, Slc35a2, Gm26920, Acyp1, Mafb, Clptm1, Sgk1, Opn1sw, Zc3h7a, Umps, Acss2, Tigd5,
Abcb8, Snai2, Mocs3, Thnsl1, Lum, Rgs9, Rgs9bp, Pomp, Ndufab1, Rpap1, Slc2a6, Lrrc3, Gas2l1, Pcyt1b, Gck, Atp11b, Tbc1d10c, Dnajb2, Abhd6, Hars1, Pts, Pcolce2, Lmcd1, Etfb, Stim2,
Nptx2, Pla2g2d, Nrp1, Atp6v1g2, Zscan2, Eif2b5, Atp5pf, Lrrc9, Rps15, Usp42, Ctdsp1, Slc38a4, Tlcd3a, Flrt2, Kifap3, Hspa1b, Usp49, Slc16a3, Col6a2, Mansc4, Toe1, Nudt22, Rpl3, Racgap1, Rpl24,
Mtss2, Atg4c, Svil, Josd2, Nek11, Celsr2, Orc3, Lemd1, Rpp38, Tusc1, Tbxas1, Sart3, B4galt6, Jarid2, Gtpbp4, Ppp2r1a, Polr3k, Tcf19, Zfp850, Slc7a1, Cimap1c, Fgf8, Spata17, Hpca, Rapgef1,
Tdp1, Vegfc, Trub1, Bcl2l13, Amz1, Atp12a, Wdr90, Pdpn, Shroom2, Slc39a11, Ube2f, Ift172, D630045J12Rik, Gosr1, Tmem131l, Plekhg2, Zbtb34, Ubr5, Adgrl2, Xrn1, Glipr2, Dmxl2, Coro1c, Trim34a, Tor1aip2,
Mindy2, Gm28041, Limd1, Cacnb3, Smad7, Sbf2, Oxsm, Hacd3, Ppm1b, Crat, Stox2, Pex5, Sgms1, Wfdc2, Ube3b, Maged2, Rtca, Cfap157, Ercc5, Hpcal1, St6galnac5, Txndc9, Auts2, Pdp2, Dym,
Foxj2, Nsmce2, Cited1, Cyp4f16, Capzb, Myf5, Tm7sf2, Slc8b1, Coro2a, Ccdc157, Rora, Cimap3, Poll, Pwwp3a, Sftpb, Vcl, Tbc1d1, Yipf2, Rpain, S100a13, Eif2b2, Edc4, Mbnl1, Ciapin1, 6820408C15Rik,
Prdm9, Mgst1, Ccdc92, Grhl1, Snx12, Ak4, Ripor2, Slf2, Zfp407, Rps6ka6, Arhgef37, Dbh, Mogat1, Usp36, Phyhip, Cadm4, Thoc3, Ddx19b, Zfp429, Prkg1, Tcam1, Rdm1, Pkib, Cenph, Airim,
Sack1h, Usp32, Ccni, Tbata, Trp53i11, Golga3, Gm20517, Slc36a1, Rb1cc1, Cyb5r1, L3hypdh, Mcm8, Psmb5, Cntn6, Zmym1, Zfp606, Adamts12, Patl1, Snrnp40, Ecpas, Evc2, Rps21, Oga, Wdr17, Raly,
Nfkbie, Nap1l5, Zkscan3, Tceal1, Atp2b4, Rpl23a, Atp1b1, Acaca, Spty2d1, Skic8, Elapor2, Pirt, Fgf5, Ghr, Nhsl1, Fam53a, Sema3c, Lnx2, Hsd17b2, Ext1, Extl3, Gm11627, Mpp7, Mthfd1, Npr2,
Foxd2, Foxp2, Ankrd35, Rasal3, Cdc16, Slc35f4, Il31ra, Chd7, B2m, Mcm3ap, Psenen, Trpm1, Rnasek, Polg2, Nbea, Cpne4, Tbk1, Llgl1, Mat2a, Pafah1b2, Kalrn, Mrps15, Slc15a5, Camk4, Igf2bp2,
Chn2, Lck, Umodl1, Srd5a3, Rfx2, Gtf2ird2, Susd6, Dpp6, Them7, Net1, Asrgl1, Rnf38, Grpel2, Trim26, Atoh1, Kdm1b, Igsf8, Atp13a3, Plpp3, Plekhf2, Atad1, Kiaa0895, Cdh7, Ddx3x, 2310061I04Rik,
Fis1, Rps19, Pax8, Pdxdc1, Ddx60, Gatc, Ldlrad3, Slc25a34, Slc7a8, Gprc5a, Cfap97d1, Ndufa8, Eloc, Ctnnal1, Ssmem1, Cd276, Tvp23a, Pde6a, Trim35, Slc14a2, Recql5, Lsm7, Slc22a6, Pds5a, Dnah9,
6430550D23Rik, Bod1, AW146154, Spag6, Sap30l, Kif26a, Pou5f2, Rbpms, Rorb, Klhl21, Gm29427, Nacc1, Il13, Erc2, 4930408O17Rik, Rbm19, Tbx20, Uba2, Bckdha, Dach2, Rpl37, Itpkc, Cd1d1, B4galnt2, Cacng3,
Gm5113, Egln1, Dnah7c, Vrk2, Selenoh, Rnase12, Tmem18, Glcci1, Nuak1, Thnsl2, Dtnb, Kdm4a, Rraga, Tbl3, Arhgef7, Adnp, Rapgef6, E4f1, Rab13, Islr2, Dexi, Ssc4d, Zmynd15, Eme2, Snhg11,
Dnai1, Hhatl, Cubn, Tchhl1, Sh3glb1, Ptp4a2, Dennd2a, Lonrf1, Snrpb2, Timeless, Rad18, Ubald2, Eif2s3y, Kmt5b, Sertm2, Map3k7, Parp16, Tmem275, Nedd1, Ppp2r5e, Kbtbd7, Hmgb1, Nxt2, Mrpl35, Gm3646,
Dapk3, Taf12, Unc13c, Ddt, Setd5, Wnk1, Actrt3, Stambp, Znfx1, Atxn2, Padi1, Rhbdd1, Sec23ip, Samd15, Mgat5b, Sgcg, Pou2f2, Dusp7, Usp14, Fcor, Ccny, Idh1, Vipr2, Arhgap24, Zfp526,
Cad, Atf6, Stx3, Mrpl44, Pdgfa, Rita1, Sel1l, Gnl1, Slc37a2, Gm10549, Zmym4, Esd, Setd1a, Scn1b, Ptpn9, Ms4a2, Gata3os, Slc2a1, Spag5, Zdhhc21, Ddx27, Ywhab, Pik3r2, Slc41a1, Serinc1,
Atosb, Tent5a, Cd164, Mthfd1l, Greb1, Casp3, Glis2, Aurkb, Pdlim3, Irf2bpl, Fxyd6, Art1, Zfp426, St6galnac4, Sgpp1, Ltn1, Ak1, Meltf, Cysrt1, Rtl5, Ephb4, Trav17, Fbxw11, Tmem185a, Cyb5b
